Transcription factor: DMRTC2 (DMRT like family C2)
Species: Homo sapiens
Database: ChEA3 tissue library, brain
Content: genes co-expressed with the factor in samples of this tissue

Co-expressed genes (300):
RPL7P53 GUSBP8 YEATS4 SRMS DNAJC15 AKAP9 RP3-384D21.2 VPS26A SUMO2P12 RP11-536C10.13 PHB1P10 GYG1P2 RP4-800G7.3 PDX1 GOLGA2P11 AGGF1P10 RP11-463C8.4 RP11-602M11.4 RPS21P8 MTCO3P35 RP11-521A24.1 TSHB EEF1DP7 GSX2 RP11-57B24.1
CEP170P1 CTD-2510F5.6 RP11-296L22.7 SNRPCP16 RP3-354N19.3 RPL23AP51 DCAF13P2 GEMIN8 RASGEF1B RAB5CP1 RP11-746M1.2 AC000095.9 RFPL2 RP11-128B16.5 ITIH3 MKRN5P GHITM TEX14 AC114812.10 AC009963.3 PFKFB4 LILRB3 RP11-41L14.1 C9orf57 VN1R38P
WDR45 FMO6P TTC39CP1 DYNLT5 RP4-612C19.2 RSL24D1P11 RP11-416K24.1 NPAT AK3P5 STARP1 RP11-2A1.1 RP11-211A18.2 SYNGR4 FHIP1A EPHX3 RP5-1055C14.6 RPL5P13 ARLN RP11-731D1.1 ZDHHC8BP TRIM60P18 CTD-2318O12.1 ZFHX4 PABPC4L TRIM15
TSPAN6 RFPL3 XKRYP6 CTC-280C13.1 AC138517.6 RP11-153M7.1 IGHV1OR15-6 MAGEA10 BTF3L4P1 HMGB3P7 SDHD NMNAT1 ZNF691 OR9K1P RPS20P24 AC109631.1 MRPS10P1 RP11-1319K7.1 RP11-195E2.2 CDC50CP UTS2B RP11-466P24.5 NGF RP11-178C3.1 CFAP126
SLC68A1 PBLD RAB28P3 FAM47E RP11-269G24.7 RP11-56P9.10 CTB-152G17.5 SLCO5A1 CTA-298G8.2 RP11-793H13.12 OR1F12P RPS24P17 UGT1A1 TECRL CYCSP38 DELEC1 SRGAP2C RBMXP4 TEKTL1 AC006042.8 AASS RP11-259P15.4 UBE2SP1 TRAV29DV5 RP11-428G5.7
ALG10B NUTM2E RPL7P14 RP11-384A12.1 TAB3P1 RP11-22B23.2 FRG2EP KCNJ5 LRRTM3 RP11-537E18.1 TTC6 CCDC163 NANOGP5 RP11-789L4.1 KRT8P27 CDKN1C IFT70A RPSAP33 RPSAP22 RSL24D1P2 RP11-481A20.10 ZNF446 GSDMA C3orf70 VNN3P
UBE3AP2 CA13 IGBP1P1 MOSPD1 TRIM10 EXO5 RP11-697E2.10 RP1-130G2.1 OR52N4 RP3-520B18.1 CTC-503J8.2 MTCO1P47 RPS4XP5 RP11-30B1.1 MRPL48P1 RP11-59D5__B.3 TRMT2B ANKLE1 SLC35F1 RP11-554D14.3 RPL34P23 C17orf78 SYCE3 LRRC25 LSM6P2
AC016582.2 DEFB125 AC009518.2 NKIRAS2 CD177P1 SH3GL1P3 RP11-136F16.2 OR2M2 RPSAP31 AC007256.5 PLA2G2D RP11-476C8.2 LIPN B3GALNT2P1 RIN2 SLC22A12 STARD8 USP4 CBR4 RP11-528M18.3 CFAP107 TAF2 AC011155.1 SUPT4H1P1 CTCFL
FMO10P ZBTB25 POU5F1P4 HAT1 DIP2C-AS1 RP11-367O10.1 VN2R3P RP11-158I3.1 KLHL6 GAD1 RHBDD1 DLEU1 RP11-730A19.5 EVI5 OR7E162P FCF1P7 POU5F2 CNGA3 TPK1 RP11-170N16.2 SNRPGP10 DPRXP1 CD1A FANCB RFK
WNT4 TNRC6B FBXO36 RP11-351O1.4 RP11-359P18.1 CYSLTR2 CYP4F44P RP11-740C1.2 ALPK1 ZNF729 MEIOB TRIM60P9Y PATE4 BBS10 AKIP1 TCEANC RP11-104C4.4 PRDX2P1 AC005838.2 ABCB6 RPS23P2 C2 HDAC1P2 SLC35E1 AC135999.2
CTA-963H5.5 RASSF6 NXNL2 AC005300.5 EPS15P1 AC079781.8 HAVCR2 ADH7 GPR82 RPL3P13 IL15 CHCHD4P3 RP11-974F13.5 MTR DNAJC19P5 SLC47A1 OR7E100P FUCA1P1 LONRF2P1 CDH12P2 C5orf22 ST6GAL2 TRIM64EP DUSP10 NHSL1
WDR97 TPH2 SALL3 CCL28 FAM47DP RPL26L1 XXBAC-BPGBPG24O18.1 MAD2L1 IL12RB1 CGRRF1 RPL18P10 RP11-606P2.1 PCDHB14 OSTCP8 RDH16 AC006116.14 CA5A LINC00933 CACNB2 RP11-863K10.4 ACSM2A CTD-2311M21.2 RP11-259P15.1 RP5-1073F15.1 EXOC3L2
